Organism: Homo sapiens
Source: DIANA-TarBase v9

Targets supported by HITS-CLIP (10):
PDCD10, PLRG1, YWHAB, HERPUD1, WASHC2A, SLC4A4, SPATA6, VPS13A, MYLIP, EIF4G3

microRNA: hsa-miR-3617-5p
